ZNF587B (zinc finger protein 587B)
Homo sapiens, ChEA3 tissue library, ovary

Content: genes co-expressed with the factor in samples of this tissue

Co-expressed genes (300):
SMUG1P1, PLGLA, CNN2P12, XYLB, ANKRD53, AZGP1P2, RP11-690I21.1, NANOGP4, RP11-615J4.4, RP11-576N17.3, RP11-400G3.5, RP11-60C6.8, FEZF1, RP11-748L13.2, RP11-81A1.3, GAPDHP53, MAP1LC3P, CYP4A22, DNM1P28, EBLN2, EPB41L3, AC005077.7, RAD23BP1, FRMD3, ENO3,
RP4-666O22.3, ZNF736P9Y, MDC1, PRR30, RP11-215G15.4, AC125238.2, MAGEA13P, MTCO3P40, SDC4P, GOLGA6L10, OLIG2, TMC3, PTMAP5, WFDC10A, RCC2P3, RP11-495P10.10, SCB-64M4.1, CDC37P1, COX11P1, AC083862.6, GS1-542M4.3, PZP, RP11-112J1.3, EXPH5, CTB-179I1.2,
MIA2, POMC, C6, AC018865.5, EIF2A, AC114812.9, SELENOT, CCT8P1, RP11-322A17.1, SLC7A5P2, GKAP1, RFX4, PAF1, GCC2, BNIP3P28, OR7E41P, TSHZ1, RP11-88L20.1, KCNK17, C9, CTD-2370N5.3, MBL1P, NAT1, AC098817.5, KPRP,
SETD5, INSYN2B, ANKRD55, SPATA17, LIPT1, SYT9, TRDMT1, VDAC2P1, LL0XNC01-73E8.1, TRGV8, CCDC83, NEK1, CHIC1, UBE2V2P3, SUPT20HL2, GJA1P1, LGALS9DP, RP11-43P8.2, CIBAR1P2, AC098824.6, RP11-259P15.3, OR8K4P, SDHCP4, PA2G4P2, RP5-1059H15.1,
RP11-549B18.3, Z95114.7, ADAM20, CEP85L, KY, CTD-2207L17.1, OR13Z1P, ARHGAP42P2, ZNF511, KARS1P1, AC115617.2, HMGB3P2, DPF3, HNRNPA3P10, RP11-616L12.4, PTGES3P1, OR52L1, GDPD4, SPEM2, ELAVL3, RP11-340I6.5, CYP2F1, MRGPRD, EVPLL, LRRC37A14P,
RPLP1P13, RP11-1267H10.2, RP3-347M6.3, IDH3A, GYS2, CYP2B7P, LZTFL1, CDK2AP2P2, MTATP8P2, HSPA8P4, RPS3P2, KRR1P1, IGKV1OR2-1, AC002519.6, GLDCP1, UGT1A2P, IL18RAP, RP11-548K12.2, MOGAT1, GUCY2GP, GBA3, TCP10L, UPF2, RP11-925D8.3, CTD-2384B9.1,
TPM3P2, SMPDL3A, WRN, RP11-29H23.5, GSTA2, AL135787.1, ADAM24P, PLGLB1, SLC38A11, EEF1GP5, CCNG1P1, RBM22P4, CNN2P6, KRT18P8, XXBAC-B476C20.11, FLG2, BEST3, AC007325.1, RP11-472F14.4, IK, C5, NEMP2, PCGF6, AC017035.2, RP11-5N11.1,
EOGT, CT47B1, AFF3, P2RY1, AC007551.2, RNF133, ANXA8L1, TET2, HNRNPA1P66, GPSM3, FBXW11P1, OR52H1, GOLGA6C, ABL2, SLC31A1P1, CPED1, FAM74A4, YRDCP2, HTR4, PRAMEF1, CLEC1B, RPL21P5, RP5-979D14.1, TUBBP6, DGKB,
UGT3A1, RADX, MASP1, RBM8B, OR8B3, TTLL2, PLAC8L1, ZCCHC4, FAM149B1P1, AC096664.2, RP11-182I10.1, RP1-95L4.2, WDSUB1, GRM3, RP11-685B14.3, ADAMTS6, CDCP2, CKS1BP6, RGSL1, KRT8P45, HNF4G, YRDCP1, POTED, RGN, FCHSD1,
CCDC91, RP5-1022E24.6, OR51A2, CH17-125A10.1, AGBL3, SCLT1, RPL6P30, SNX31, TUBB3P1, RP5-1099C19.2, RP11-15H20.8, RPL23AP3, CHORDC2P, CCDC144BP, TEX26, ZNF211, RP13-582O9.6, TRIM67, PKD1L3, ERC2, PRDM10, GLIPR1L1, AC092881.1, GREM2, MOXD2P,
CD300C, PLN, DNAH1, MDN1, LRRC37A5P, CHD1, GTF2H1, PPP1R17, RP11-163G10.4, SGO1, GEN1, PEX12, ZFC3H1, DUX4L35, CH17-78J1.1, SLC10A2, RPS12P5, GLYAT, MPDZ, CDH9, AC004980.10, ACP4, CD96, LUC7L3, STRN4,
PPWD1, AGXT2, NUP62CL, SUMO2P1, ERCC5, STPG1, ERP44, RXYLT1, NARS1P2, ZNF705G, ZNF540, RSRP1, STK24, AL049758.2, CNTRL, WDR36, TTC36, PGM5, GCKR, RP11-39C10.1, PTPN12, EIF2B2, ABCB4, HINT1, ROPN1B
